Organism: Homo sapiens
Source: CellMarker 2.0
Tissue: Peripheral blood
Condition: normal

Marker genes (7):
- ENTPD1 (ectonucleoside triphosphate diphosphohydrolase 1): reported as CD39; experiment (PMID 31776056)
- PDCD1 (programmed cell death 1): reported as PD-1; experiment (PMID 31776056)
- HLA-DR: experiment (PMID 31776056)
- CD28 (CD28 molecule): experiment (PMID 31776056)
- CCR4 (C-C motif chemokine receptor 4): experiment (PMID 31776056)
- CD38 (CD38 molecule): experiment (PMID 31776056)
- ICOS (inducible T cell costimulator): experiment (PMID 31776056)

Cell type: TolDC-induced regulatory T cell, Peripheral blood
Papers: Multidimensional analyses of proinsulin peptide-specific regulatory T cells induced by tolerogenic dendritic cells. Journal of autoimmunity 2019 (PMID 31776056)
